GO0060402 calcium ion transport into cytosol
Homo sapiens, miEAA, miRWalk GO mature

microRNAs (16):
hsa-let-7a-5p, hsa-let-7c-5p, hsa-miR-100-5p, hsa-miR-1226-3p, hsa-miR-133a-3p, hsa-miR-17-5p, hsa-miR-21-5p, hsa-miR-23b-3p, hsa-miR-25-3p, hsa-miR-335-5p, hsa-miR-484, hsa-miR-7-5p, hsa-miR-877-3p, hsa-miR-92a-3p, hsa-miR-96-5p, hsa-miR-99a-5p
